Gene set: IRAK1 recruits IKK complex
Species: Homo sapiens
Database: Harmonizome dataset Reactome Pathways 2014
Link: http://www.reactome.org/PathwayBrowser/#/R-HSA-937039
Set type: pathway

Genes (10):
- PELI3 (pellino E3 ubiquitin protein ligase family member 3)
- TRAF6 (TNF receptor associated factor 6)
- UBE2N (ubiquitin conjugating enzyme E2 N)
- IRAK1 (interleukin 1 receptor associated kinase 1)
- PELI1 (pellino E3 ubiquitin protein ligase 1)
- IKBKB (inhibitor of nuclear factor kappa B kinase subunit beta)
- UBE2V1 (ubiquitin conjugating enzyme E2 V1)
- CHUK (component of inhibitor of nuclear factor kappa B kinase complex)
- IKBKG (inhibitor of nuclear factor kappa B kinase regulatory subunit gamma)
- PELI2 (pellino E3 ubiquitin protein ligase family member 2)
